Set: h3 histone acetyltransferase complex
Species: Homo sapiens
Database: Harmonizome dataset GO Cellular Component Annotations 2015
Description: A multisubunit complex that catalyzes the acetylation of histone H3. (Gene Ontology, GO_0070775)
Link: http://amigo.geneontology.org/amigo/term/GO:0070775
Set type: cellular component

Genes (7):
BRD1, BRPF1, BRPF3, ING5, KAT6A, KAT6B, MEAF6
